Organism: Homo sapiens
Source: RegNetwork

Targets (59):
ABCB1, ACAN, ADAMTS5, BCL11A, CCAR2, CCND1, CDH1, CDKN1A, CFH, CFLAR, COL10A1, COL1A2, CTNNB1, DLL4, EGLN1, EP300, ESRRG, EZH2, FOXO1, FOXO3, FOXP3, H1-5, HBE1, HES1, HEY2,
HIC1, HIF1A, HNF4A, HSF1, HSPA4, HYOU1, ICAM1, IL1B, LIN28A, MCL1, MMP9, MYC, NBN, NDRG1, NOTCH1, NQO1, NR1H2, NR1H3, PAX6, PER1, PPARG, PPARGC1A, RELA, RRP8, SELE,
SHC1, TBX3, TERT, TNF, TNFRSF10B, TP53, TP73, WRN, XPC

Regulator: SIRT1 (sirtuin 1)
